resistance to chemicals: decreased (trichostatin A)
Saccharomyces cerevisiae S288C, Saccharomyces Genome Database phenotype annotations

Parent terms: is a resistance to chemicals: decreased

Genes whose perturbation gives this phenotype (29):
- RPL34B (60S ribosomal protein eL34 RPL34B): null, homozygous diploid, systematic mutation set PMID:24360837
- FET3 (ferroxidase FET3): null, homozygous diploid, systematic mutation set PMID:24360837
- TDA5 (Tda5p): null, homozygous diploid, systematic mutation set PMID:24360837
- TDP1 (tyrosyl-DNA phosphodiesterase 1): overexpression, classical genetics PMID:27551064
- SIN3 (transcriptional regulator SIN3): null, homozygous diploid, systematic mutation set PMID:24360837
- TRM9 (tRNA (carboxymethyluridine(34)-5-O)-methyltransferase): null, homozygous diploid, systematic mutation set PMID:24360837
- ARC18 (Arc18p): null, homozygous diploid, systematic mutation set PMID:24360837
- VMA21 (Vma21p): null, homozygous diploid, systematic mutation set PMID:24360837
- CTI6 (Cti6p): null, homozygous diploid, systematic mutation set PMID:24360837
- GEF1 (Gef1p): null, homozygous diploid, systematic mutation set PMID:24360837
- RPL6B (60S ribosomal protein eL6 RPL6B): null, heterozygous diploid, systematic mutation set PMID:24360837
- YDR269C: null, homozygous diploid, systematic mutation set PMID:24360837
- SAP30 (Sap30p): null, homozygous diploid, systematic mutation set PMID:24360837
- SPT3 (transcriptional regulator SPT3): null, homozygous diploid, systematic mutation set PMID:24360837
- IDH1 (isocitrate dehydrogenase (NAD(+)) IDH1): null, heterozygous diploid, systematic mutation set PMID:24360837
- MYO5 (myosin 5): null, homozygous diploid, systematic mutation set PMID:24360837
- PRE9 (proteasome core particle subunit alpha 3): null, homozygous diploid, systematic mutation set PMID:24360837
- ARN1 (siderophore transporter): null, heterozygous diploid, systematic mutation set PMID:24360837
- LTE1 (mitotic regulator LTE1): null, homozygous diploid, systematic mutation set PMID:24360837
- RPN10 (proteasome regulatory particle base subunit RPN10): null, homozygous diploid, systematic mutation set PMID:24360837
- YDR271C: null, homozygous diploid, systematic mutation set PMID:24360837
- CCC2 (Cu(2+)-transporting P-type ATPase CCC2): null, homozygous diploid, systematic mutation set PMID:24360837
- ERV14 (cornichon family protein): null, homozygous diploid, systematic mutation set PMID:24360837
- ARP6 (Arp6p): null, homozygous diploid, systematic mutation set PMID:24360837
- PHO23 (Pho23p): null, homozygous diploid, systematic mutation set PMID:24360837
- SWC3 (Swc3p): null, homozygous diploid, systematic mutation set PMID:24360837
- TRS85 (Trs85p): null, homozygous diploid, systematic mutation set PMID:24360837
- VPS71 (Vps71p): null, homozygous diploid, systematic mutation set PMID:24360837
- UBX4 (Ubx4p): null, homozygous diploid, systematic mutation set PMID:24360837
